Organism: Nakaseomyces glabratus CBS 138
Source: Gene Ontology annotations
Aspect: molecular function
Evidence codes: IEA electronic annotation

Genes annotated directly (1):
- CAGL0J07062g: enables, IEA

GO term: hydrolase activity, acting on carbon-nitrogen (but not peptide) bonds, in linear amidines
Catalysis of the hydrolysis of any non-peptide carbon-nitrogen bond in a linear amidine, a compound of the form R-C(=NH)-NH2.
Identifier: GO:0016813
Parent terms: is a hydrolase activity, acting on carbon-nitrogen (but not peptide) bonds
